microRNA set: MPST
Species: Homo sapiens
Database: miEAA, miRTarBase mature

microRNAs (2):
- hsa-miR-193b-3p
- hsa-miR-191-5p
